# CD209-like, C-type lectin-like domain

Organism: Homo sapiens
Source: Enrichr library InterPro Domains 2019
Set type: genes whose proteins contain a domain or belong to a family
Resource: https://www.ebi.ac.uk/interpro/

Genes (16):
CLEC4M, MRC2, CD209, CLEC10A, COLEC12, ASGR1, CLEC4D, CLEC6A, CLEC17A, CLEC4E, CLEC4C, CD207, ASGR2, FCER2, CLEC4F, CLEC4A
